Organism: Xenopus tropicalis
Source: Alliance of Genome Resources disease annotations
Evidence codes: IEA electronic annotation

Associated genes (1):
- tars2 (threonyl-tRNA synthetase 2, mitochondrial): implicated via orthology, IEA based on TARS2 (Hsa)

Disease: combined oxidative phosphorylation deficiency 21
A combined oxidative phosphorylation deficiency characterized either by onset within the first months of life of severe hypotonia, failure to thrive, epilepsy, and early death or by onset after 6 months of life with a milder course and longer survival that has material basis in homozygous or compound heterozygous mutation in the TARS2 gene on chromosome 1q21.2.
Identifier: DOID:0111465
Synonyms: COMBINED OXIDATIVE PHOSPHORYLATION DEFECT TYPE 21; COXPD21
Parent terms: is a autosomal recessive disease; is a combined oxidative phosphorylation deficiency
